Transcription factor: ELK4 (ETS transcription factor ELK4)
Species: Homo sapiens
Database: ChEA3 tissue library, ovary
Content: genes co-expressed with the factor in samples of this tissue

Co-expressed genes (300):
ZBED6, ZC3H11A, USP34, CLOCK, EFCAB14, MACF1, JMY, ARHGEF12, CTNND1, DDI2, AP000769.1, CBX5, NUFIP2, TNKS, ASXL2, HAPSTR1, NF1, POU2F1, MGA, ASH1L, TAOK1, DDX17, ZBTB20, VPS13D, PER3,
RRBP1, BICRAL, AHNAK, MAP3K2, SYNE2, KMT2C, CDC42BPA, MTUS1, VPS13C, UBN2, INO80D, RAB22A, KMT2A, MYO9A, ZNF33A, PTPN14, BMPR2, MEF2A, MED13, ATRN, VCPIP1, SNTB2, AFF1, WDFY3, LATS1,
BIRC6, KIAA0232, RBM12B, VMP1, SFT2D2, ATOSA, BLTP1, RP11-301M17.2, KDM3B, PHIP, HIVEP1, UBXN2B, ZMYM4, PRR14L, TRIP12, RP11-169K17.2, NR2C2, GOLGB1, DENND1B, SETX, ZFX, ZNF160, MYO5A, RNF38, ABI2,
LPP, ZFP62, CREB1, RP13-644M16.5, BNIP3P26, PTP4A1P3, DDX6, PATJ, NSD1, PCM1, TTC3, EEA1, WDR26, HSPE1P11, HELZ, ZNF84, TMOD2, RP11-317F20.2, GPR174, GTF2I, ZNF528, AIDA, CLTC, RP11-255E6.5, SPTAN1,
UTRN, ZNF680P1, AFF4, ATP5PDP4, MTX3, NCKAP1, ZNF808, RP4-631H13.6, ZNF800, FEM1B, AC002400.1, IL13RA1, RP11-322D14.1, IRF2BP2, DICER1, ATP11B, OR2AO1P, MIB1, RP11-927P21.12, KIF1B, ZKSCAN8, CAPN7, MARF1, PHC3, DMXL1,
IQGAP1, SCAF11, ZYG11B, LONP2, HERC1, PHF3, RP11-330C7.3, WAPL, OR52H2P, BAZ2B, RP11-300D11.3, SPIN1, STRN, AC003989.3, MTR, RP11-255H23.5, MIA3, CHD2, MYSM1, RP11-277I20.2, RP11-627K11.3, PTPRK, PBX1, RP11-560O20.1, SP3,
RESF1, LNPEP, SPEN, CMTM4, PARP14, CAMSAP2, MAN1A2, FER, RBISP2, RP11-311B14.1, SF3B1, UBR2, USP9X, RBAK, HIVEP2, LRBA, PPP4R3A, TRIP11, DDX18P1, RP11-160A9.3, LMAN1, GLG1, BNIP3P42, ATM, MINDY2,
CYBB, RNF213, TRAF5, RP11-526K21.2, RICTOR, RNF103, ZNF137P, WDR7, NUCKS1, WWTR1, PIK3R1, SORT1, CREBRF, ZNF407, TXNIP, NCOA1, SLC30A5, SLC44A1, RALGAPB, REV1, SLC25A27, RIF1, NFIA, SECISBP2L, ZNF594,
ADAR, SYNRG, FOXO3, UBQLN2, ACBD3, PIK3CA, ZNF292, MEX3C, FAM20B, RP11-98L12.2, RP11-420A21.1, MKLN1, RP11-554D15.2, PARP4, ATP8A1, RASA2, BLTP3A, KIF13A, PLSCR4, CTD-2245F17.3, EPC1, MTND2P2, ARHGAP5, NIPBL, DYRK2,
OR52T1P, ZNF37A, MON2, PRDM2, POLR2M, MARCHF1, ZNF107, RP4-744I24.4, SSR1, ZBTB37, HCFC2, RP11-927P21.8, ATP5MKP1, VEZF1, CTC-325H20.7, DENND11, BNIP3P40, POLHP1, AC002429.4, ZNF543, FGD4, YTHDC2, BNIP3P25, NHLRC2, SESTD1,
FAM111A, TAF9P3, SLK, NBR1, ITPRIPL2, SAMD9, RP11-529H22.1, ADAM10, MAP9, ZNF117, RIMOC1, CCNI, ZNF879, RP11-351O1.4, AC013410.2, RP11-379F4.1, TGOLN2, RPL7L1P2, CTD-2293H3.3, TLN1, FHIP2A, FNIP1, KLF3, ZDHHC17, STMN1P1,
TACC1, AGO1, ADAD1P2, TNRC6B, CUL3, TRAPPC11, UHMK1, CYBRD1, AFDN, CUX1, SEL1L, ZNF664, PTAR1, ZNF148, ZBTB1, SESN3, RAB11FIP1P1, STAT3, AIG1P1, DMXL2, IREB2, SPG11, CNOT1, HECTD1, ELOCP21
